Organism: Canis lupus familiaris
Source: Gene Ontology annotations
Aspect: biological process
Evidence codes: IBA biological aspect of ancestor; IEA electronic annotation

Genes annotated directly (1):
- METRNL (meteorin like, glial cell differentiation regulator): involved in, IBA; IEA

Genes annotated directly: involved in, IEA (20):
- PM20D1 (peptidase M20 domain containing 1)
- BCAT2 (branched chain amino acid transaminase 2)
- FLCN (folliculin)
- NR1D2 (nuclear receptor subfamily 1 group D member 2)
- RRP8 (ribosomal RNA processing 8)
- CD36 (CD36 molecule)
- NR4A3 (nuclear receptor subfamily 4 group A member 3)
- IRX3 (iroquois homeobox 3)
- PRKAA1 (protein kinase AMP-activated catalytic subunit alpha 1)
- CCDC198 (coiled-coil domain containing 198)
- ACACB (acetyl-CoA carboxylase beta)
- LEP (leptin)
- LEPR (leptin receptor)
- PASK (PAS domain containing serine/threonine kinase)
- GDF15 (growth differentiation factor 15)
- ALK (ALK receptor tyrosine kinase)
- UCN3 (urocortin 3)
- EIF4G1 (eukaryotic translation initiation factor 4 gamma 1)
- AMPD2 (adenosine monophosphate deaminase 2)
- TRPV4 (transient receptor potential cation channel subfamily V member 4)

Genes annotated directly: involved in, IBA (4):
- GPR82 (G protein-coupled receptor 82)
- PPARD (peroxisome proliferator activated receptor delta)
- PPARGC1B (PPARG coactivator 1 beta)
- PPRC1 (PPARG related coactivator 1)

Further genes annotated to more specific terms (7):
APPL2, CNTN2, RASAL2, SCT, SORL1, STK39, WNK4

GO term: energy homeostasis
Any process involved in the balance between food intake (energy input) and energy expenditure.
Identifier: GO:0097009
Parent terms: is a multicellular organismal-level homeostasis
Child terms with annotated genes: response to dietary excess (9)
